ZBTB26 (zinc finger and BTB domain containing 26) (part 5 of 5)
Homo sapiens, GTRD 20.06

Method: at least one ChIP-seq meta-cluster of the factor in the promoter, -1000 to +100 bp from the transcription start site

Bound genes, continued:
SEPTIN6, SEPTIN7P13, SEPTIN7P2, SEPTIN7P9, SEPTIN8, SEPTIN9, SERBP1, SERF2, SERGEF, SERHL2, SERINC1, SERINC2, SERINC3, SERINC4, SERINC5, SERP1, SERP2, SERPINA1, SERPINA11, SERPINB1, SERPINB6, SERPINB8, SERPINB9, SERPINE2, SERPINF1,
SERPINF2, SERPINH1, SERPINI1, SERTAD1, SERTAD2, SERTAD3, SERTAD3-AS1, SERTAD4, SERTM1, SESN1, SESN2, SESN3, SESTD1, SET, SETBP1, SETBP1-DT, SETD1A, SETD1B, SETD2, SETD4, SETD5, SETD6, SETD9, SETDB2, SETMAR,
SETX, SEZ6, SEZ6L2, SF1, SF3A1, SF3A2, SF3A3, SF3B1, SF3B2, SF3B3, SF3B5, SF3B6, SFI1, SFMBT1, SFMBT2, SFR1, SFRP1, SFRP5, SFSWAP, SFT2D1, SFT2D2, SFT2D3, SFTA3, SFTPC, SFXN1,
SFXN4, SFXN5, SGCB, SGF29, SGK1, SGK3, SGMS1, SGMS2, SGO2, SGPL1, SGPP1, SGSH, SGSM1, SGSM2, SGSM3, SGTA, SGTB, SH2B1, SH2B2, SH2B3, SH2D3C, SH2D4A, SH2D5, SH2D6, SH2D7,
SH3BGR, SH3BGRL2, SH3BGRL3, SH3BP2, SH3BP4, SH3BP5, SH3D19, SH3GL1, SH3GL2, SH3GL3, SH3GLB1, SH3KBP1, SH3PXD2A, SH3PXD2B, SH3RF1, SH3RF2, SH3RF3, SH3TC1, SH3YL1, SHANK2, SHARPIN, SHB, SHBG, SHC1, SHC4,
SHCBP1, SHF, SHFL, SHH, SHISA2, SHISA4, SHISA5, SHISA8, SHISAL2B, SHKBP1, SHLD1, SHLD2, SHLD3, SHMT1, SHOC1, SHOX2, SHPK, SHPRH, SHQ1, SHROOM1, SHROOM3, SIAE, SIAH1, SIAH2, SIDT1,
SIDT2, SIGIRR, SIGMAR1, SIK2, SIK3, SIKE1, SIL1, SIM1, SIM2, SIN3A, SINHCAF, SIPA1L1, SIPA1L3, SIRAL2, SIRPA, SIRT1, SIRT2, SIRT3, SIRT5, SIRT6, SIRT7, SIVA1, SIX1, SIX4, SIX5,
SKA1, SKA3, SKAP2, SKI, SKIC2, SKIC3, SKIC8, SKIDA1, SKIL, SKOR1, SKP2, SLAIN2, SLBP, SLC10A3, SLC10A4, SLC10A7, SLC11A1, SLC11A2, SLC12A1, SLC12A2, SLC12A2-DT, SLC12A5-AS1, SLC12A6, SLC12A7, SLC12A9,
SLC12A9-AS1, SLC13A2, SLC13A3, SLC13A4, SLC13A5, SLC15A4, SLC16A1, SLC16A10, SLC16A11, SLC16A13, SLC16A14, SLC16A2, SLC16A3, SLC16A6, SLC16A7, SLC16A9, SLC17A6, SLC17A8, SLC17A9, SLC18B1, SLC19A1, SLC19A2, SLC1A2, SLC1A3, SLC1A4,
SLC1A5, SLC1A7, SLC20A2, SLC22A15, SLC22A17, SLC22A23, SLC22A31, SLC22A4, SLC22A5, SLC23A1, SLC23A2, SLC24A1, SLC24A3, SLC24A4, SLC25A1, SLC25A10, SLC25A11, SLC25A12, SLC25A13, SLC25A15, SLC25A16, SLC25A18, SLC25A19, SLC25A20, SLC25A21,
SLC25A22, SLC25A23, SLC25A24, SLC25A25, SLC25A26, SLC25A28, SLC25A29, SLC25A3, SLC25A30, SLC25A32, SLC25A33, SLC25A35, SLC25A36, SLC25A37, SLC25A39, SLC25A4, SLC25A40, SLC25A42, SLC25A44, SLC25A45, SLC25A47, SLC25A48, SLC25A5, SLC25A5-AS1, SLC25A51,
SLC25A6, SLC26A11, SLC26A2, SLC26A6, SLC27A1, SLC27A2, SLC27A3, SLC27A4, SLC27A5, SLC27A6, SLC29A1, SLC29A2, SLC29A3, SLC2A1, SLC2A1-DT, SLC2A10, SLC2A11, SLC2A13, SLC2A2, SLC2A4, SLC2A4RG, SLC2A6, SLC2A8, SLC30A1, SLC30A10,
SLC30A3, SLC30A4, SLC30A5, SLC30A6, SLC30A6-DT, SLC30A7, SLC30A9, SLC31A1, SLC31A2, SLC33A1, SLC33A2, SLC35A1, SLC35A3, SLC35A4, SLC35A5, SLC35B2, SLC35B3, SLC35B4, SLC35C1, SLC35D1, SLC35D2, SLC35D3, SLC35D4, SLC35E1, SLC35E2B,
SLC35E3, SLC35E4, SLC35F1, SLC35F2, SLC35F3, SLC35F5, SLC35F6, SLC35G1, SLC35G2, SLC35H1, SLC36A4, SLC37A1, SLC37A2, SLC37A3, SLC37A4, SLC38A1, SLC38A10, SLC38A12, SLC38A2, SLC38A2-AS1, SLC38A3, SLC38A4, SLC38A4-AS1, SLC38A6, SLC38A9,
SLC39A1, SLC39A10, SLC39A13, SLC39A14, SLC39A3, SLC39A6, SLC39A7, SLC39A8, SLC39A9, SLC3A2, SLC40A1, SLC41A1, SLC41A2, SLC41A3, SLC41A3-AS1, SLC43A1, SLC43A2, SLC44A1, SLC44A2, SLC44A3, SLC44A3-AS1, SLC44A4, SLC45A4, SLC46A1, SLC46A3,
SLC47A1, SLC49A4, SLC4A11, SLC4A2, SLC4A3, SLC4A4, SLC4A7, SLC4A8, SLC50A1, SLC51A, SLC51B, SLC52A2, SLC5A3, SLC5A4-AS1, SLC5A6, SLC60A1, SLC60A2, SLC60A2-DT, SLC61A1, SLC66A1, SLC66A3, SLC67A2, SLC68A1, SLC6A1, SLC6A11,
SLC6A12, SLC6A15, SLC6A17, SLC6A6, SLC6A8, SLC71A1, SLC71A2, SLC71A3P, SLC75A1, SLC7A1, SLC7A11, SLC7A2, SLC7A5, SLC7A5P1, SLC7A6, SLC7A6OS, SLC7A7, SLC7A9, SLC8A1, SLC8A2, SLC8B1, SLC9A1, SLC9A2, SLC9A3-OT1, SLC9A5,
SLC9A6, SLC9A7, SLC9A7P1, SLC9A8, SLC9B1, SLC9B2, SLC9D1, SLCO2A1, SLCO3A1, SLCO4A1, SLCO4C1, SLCO5A1, SLCO5A1-AS1, SLF2, SLIRP, SLIRP-OT1, SLIT1, SLIT2, SLIT3, SLITRK5, SLK, SLMAP, SLTM, SLU7, SLX4,
SLX4IP, SLX9, SMAD1, SMAD2, SMAD3, SMAD4, SMAD5, SMAD6, SMAD7, SMAD9, SMAGP, SMAP1, SMAP2, SMARCA1, SMARCA2, SMARCA4, SMARCAD1, SMARCAD1-DT, SMARCAL1, SMARCB1, SMARCC1, SMARCC2, SMARCD1, SMARCD2, SMARCD3,
SMARCE1, SMC1A, SMC2, SMC3, SMC4, SMC5, SMC6, SMCHD1, SMCO4, SMCR8, SMDT1, SMG1, SMG1P1, SMG1P3, SMG1P5, SMG5, SMG6, SMG7, SMG7-AS1, SMG8, SMG9, SMIM1, SMIM12, SMIM13, SMIM14,
SMIM14-DT, SMIM15, SMIM19, SMIM2-AS1, SMIM20, SMIM26, SMIM29, SMIM30, SMIM43, SMIM7, SMKR1, SMLR1, SMN2, SMO, SMOC1, SMOC2, SMOX, SMPD1, SMPD2, SMPD3, SMPD4, SMPD4BP, SMPDL3A, SMS, SMTN,
SMTNL2, SMU1, SMUG1, SMURF1, SMURF2, SMYD2, SMYD3, SMYD4, SMYD5, SNAI1, SNAI2, SNAI3, SNAI3-AS1, SNAP23, SNAP25-AS1, SNAP29, SNAP47, SNAP91, SNAPC1, SNAPC2, SNAPC3, SNAPC4, SNAPC5, SNAPIN, SNCA,
SNCAIP, SNCB, SND1, SNED1, SNHG1, SNHG10, SNHG11, SNHG12, SNHG15, SNHG16, SNHG17, SNHG19, SNHG20, SNHG25, SNHG29, SNHG31, SNHG32, SNHG33, SNHG5, SNHG7, SNHG8, SNIP1, SNN, SNORA13, SNORA14B,
SNORA16A, SNORA21, SNORA24, SNORA24B, SNORA26, SNORA48, SNORA50C, SNORA55, SNORA57, SNORA73A, SNORA78, SNORA80B, SNORD101, SNORD104, SNORD118, SNORD12C, SNORD13, SNORD15A, SNORD1C, SNORD25, SNORD26, SNORD27, SNORD42B, SNORD43, SNORD45C,
SNORD48, SNORD52, SNORD54, SNORD55, SNORD58B, SNORD59A, SNORD60, SNORD71, SNORD84, SNORD95, SNRK, SNRNP200, SNRNP25, SNRNP27, SNRNP35, SNRNP70, SNRPA1, SNRPA1-DT, SNRPB, SNRPB2, SNRPD1, SNRPD2, SNRPD3, SNRPE, SNRPF,
SNRPF-DT, SNRPG, SNRPN, SNTA1, SNTB1, SNTB2, SNTG1, SNTG2, SNTG2-AS1, SNU13, SNUPN, SNURF, SNX10, SNX10-AS1, SNX11, SNX12, SNX13, SNX14, SNX15, SNX16, SNX17, SNX18, SNX19, SNX22, SNX24,
SNX25, SNX27, SNX3, SNX30, SNX30-DT, SNX33, SNX4, SNX5, SNX6, SNX7, SNX8, SNX9, SOAT1, SOBP, SOCS2, SOCS2-AS1, SOCS3, SOCS3-DT, SOCS4, SOCS5, SOCS6, SOCS7, SOD1, SOD2, SON,
SORBS1, SORBS2, SORBS3, SORCS1, SORCS2, SORD, SORL1, SORT1, SOS1, SOS2, SOWAHA, SOWAHC, SOWAHD, SOX12, SOX13, SOX14, SOX18, SOX2-OT, SOX21, SOX30, SOX6, SOX7, SOX8, SOX9-AS1, SP1,
SP110, SP3, SP4, SP5, SP8, SP9, SPA17, SPACA5, SPACA6, SPACA9, SPAG1, SPAG16, SPAG17, SPAG4, SPAG5, SPAG7, SPAG9, SPARC, SPART, SPART-AS1, SPAST, SPATA1, SPATA13, SPATA17, SPATA18,
SPATA2, SPATA20, SPATA2L, SPATA33, SPATA42, SPATA6L, SPATA7, SPATS2, SPATS2L, SPC24, SPC25, SPCS1, SPCS2, SPCS3, SPDL1, SPECC1, SPECC1-DT, SPECC1L, SPECC1L-ADORA2A, SPEF2, SPEG, SPEN, SPEN-AS1, SPESP1, SPG11,
SPG21, SPHK1, SPHK2, SPICE1, SPICP4, SPIDR, SPIN1, SPIN3, SPIN4, SPINDOC, SPINK1, SPINK2, SPINK9, SPINT1, SPINT2, SPIRE1, SPIRE2, SPMIP6, SPMIP8, SPNS1, SPOCD1, SPOCK1, SPOCK3, SPON1, SPON2,
SPOP, SPOPL, SPOUT1, SPP1, SPPL2A, SPPL2B, SPPL3, SPR, SPRED1, SPRED2, SPRING1, SPRTN, SPRY1, SPRY2, SPRY4, SPRYD3, SPRYD4, SPRYD7, SPSB3, SPSB4, SPTAN1, SPTB, SPTBN1, SPTBN4, SPTBN5,
SPTLC1, SPTLC2, SPTSSA, SPTY2D1, SPX, SQLE, SQLE-DT, SQOR, SQSTM1, SRA1, SRBD1, SRC, SRCAP, SRCAP-AS1, SRCIN1, SRD5A1, SRD5A3, SRD5A3-AS1, SREBF1, SREBF2, SREK1, SREK1IP1, SRF, SRFBP1, SRGAP1,
SRGAP2, SRGAP3, SRI, SRM, SRP19, SRP68, SRP72P2, SRPK1, SRPK2, SRPRA, SRPRB, SRR, SRRD, SRRM1, SRRM2, SRRM2-AS1, SRRM3, SRRT, SRSF1, SRSF10, SRSF11, SRSF2, SRSF3, SRSF4, SRSF5,
SRSF6, SRSF8, SRSF9, SRXN1, SS18, SS18L1, SS18L2, SSB, SSBP1, SSBP2, SSBP3, SSBP4, SSC4D, SSH1, SSH2, SSH3, SSNA1, SSR1, SSR3, SSR4, SSR4P1, SSRP1, SSTR5-AS1, SSU72, SSU72-AS1,
SSX2IP, ST13, ST20-MTHFS, ST3GAL1, ST3GAL2, ST3GAL3, ST3GAL4, ST3GAL5, ST3GAL6, ST6GAL1, ST6GAL2, ST6GALNAC2, ST6GALNAC3, ST6GALNAC5, ST6GALNAC6, ST7-OT4, ST7L, ST8SIA1, ST8SIA2, ST8SIA4, ST8SIA6, STAC, STAG1, STAG1-DT, STAG2,
STAG3L3, STAG3L4, STAG3L5P, STAM2, STAMBP, STAMBPL1, STAP2, STARD10, STARD13, STARD3, STARD3NL, STARD4, STARD5, STARD6, STARD7, STARD9, STAT1, STAT2, STAT3, STAT4, STAT4-AS1, STAT5A, STAT5B, STAT6, STAU1,
STAU2, STC2, STEAP1, STEAP2, STEAP2-AS1, STEAP3, STEEP1, STIL, STIM1, STIM2, STIM2-AS1, STIMATE, STIMATE-MUSTN1, STING1, STIP1, STK10, STK11, STK11IP, STK16, STK17B, STK24, STK25, STK3, STK32B, STK32C,
STK33, STK35, STK38, STK38L, STK4, STK4-DT, STK40, STKLD1, STMN1, STMN3, STMND1, STMP1, STN1, STOM, STOML1, STOML2, STON2, STOX1, STOX2, STPG1, STRADA, STRADB, STRAP, STRBP, STRIP2,
STRN, STRN3, STRN4, STT3A, STT3A-AS1, STT3B, STUB1, STUB1-DT, STUM, STX10, STX11, STX12, STX16, STX16-NPEPL1, STX18, STX18-AS1, STX2, STX3, STX5-DT, STX6, STX7, STX8, STXBP1, STXBP4, STXBP5,
STXBP5-AS1, STXBP5L, STXBP6, STYK1, STYX, STYXL1, SUB1, SUCLA2, SUCLA2-AS1, SUCLG2, SUCLG2-DT, SUCO, SUDS3, SUGCT, SUGP1, SUGP2, SUGT1P1, SUGT1P3, SUGT1P4-STRA6LP, SUGT1P4-STRA6LP-CCDC180, SULF2, SULT4A1, SULT6B1, SUMO1, SUMO2,
SUMO3, SUN1, SUN2, SUN3, SUPT16H, SUPT20H, SUPT3H, SUPT4H1, SUPT5H, SUPT6H, SUPV3L1, SURF1, SURF2, SURF4, SUSD1, SUSD2, SUSD3, SUSD4, SUSD5, SUSD6, SUV39H1, SUV39H2, SUZ12, SV2B, SV2C,
SVBP, SVIL, SVIL-AS1, SVIP, SVOP, SWI5, SYAP1, SYBU, SYCE2, SYCE3, SYCP2, SYCP2L, SYDE2, SYK, SYMPK, SYN1, SYN2, SYN3, SYNCRIP, SYNDIG1, SYNDIG1L, SYNE1, SYNE2, SYNE3-AS1, SYNGAP1,
SYNGR2, SYNGR3, SYNGR4, SYNJ1, SYNJ2, SYNM, SYNRG, SYP, SYPL1, SYPL1P2, SYPL2, SYT1, SYT11, SYT12, SYT14, SYT16, SYT17, SYT2, SYT4, SYT5, SYT6, SYT7, SYT9, SYTL1, SYTL2,
SYVN1, SZRD1, TAB1, TAB2, TAB3, TAC1, TACC1, TACC2, TACC3, TACO1, TACR1, TACR1-AS1, TADA1, TADA2A, TADA2B, TADA3, TAF1, TAF10, TAF11, TAF12, TAF13, TAF15, TAF1A, TAF1A-AS1, TAF1B,
TAF1C, TAF1D, TAF2, TAF3, TAF4, TAF4B, TAF5L, TAF6L, TAF7, TAF8, TAF9, TAFA2, TAFA4, TAFA5, TAFAZZIN, TAGLN2, TALDO1, TAMALIN, TAMM41, TANC1, TANGO2, TANGO6, TAOK1, TAOK2, TAP1,
TAP2, TAPT1, TAPT1-AS1, TARBP1, TARDBP, TARID, TARS1, TARS2, TAS1R1, TASOR, TASOR2, TASP1, TAT-AS1, TATDN1, TATDN3, TAX1BP1-AS1, TAX1BP3, TBC1D1, TBC1D10A, TBC1D10B, TBC1D12, TBC1D13, TBC1D14, TBC1D15, TBC1D16,
TBC1D19, TBC1D2, TBC1D20, TBC1D22A, TBC1D22B, TBC1D23, TBC1D24, TBC1D2B, TBC1D30, TBC1D32, TBC1D4, TBC1D5, TBC1D8, TBC1D8-AS1, TBC1D9, TBC1D9B, TBCA, TBCB, TBCC, TBCCD1, TBCD, TBCEL, TBCK, TBK1, TBKBP1,
TBL1X, TBL1XR1, TBL2, TBL3, TBP, TBPL1, TBX1, TBX18, TBX2, TBX20, TBX21, TBX22, TBX3, TBX6, TBXAS1, TBXT, TCAF1, TCAIM, TCEA1, TCEA2, TCEAL9, TCEANC, TCEANC2, TCERG1, TCF12,
TCF19, TCF25, TCF3, TCF4, TCF7, TCF7L1, TCF7L2, TCFL5, TCHP, TCIM, TCOF1, TCP1, TCP11L1, TCP11L2, TCTA, TCTN1, TCTN3, TDG, TDH, TDH-AS1, TDP1, TDRD1, TDRD3, TDRD7, TDRKH,
TDRKH-AS1, TDRP, TEAD1, TEAD2, TEAD3, TEAD4, TEC, TECPR1, TECPR2, TECR, TEDC1, TEDC2, TEDC2-AS1, TEF, TEFM, TELO2, TEN1, TEN1-CDK3, TENM3, TENM4, TENT2, TENT4A, TENT4B, TENT5A, TENT5C,
TENT5C-DT, TEP1, TEPSIN, TERF2, TES, TESC, TESK1, TESK2, TET1, TET2, TET3, TEX10, TEX14, TEX2, TEX22, TEX264, TEX30, TEX38, TEX9, TF, TFAM, TFAP2A, TFAP2C, TFAP4, TFB1M,
TFB2M, TFCP2L1, TFDP1, TFE3, TFEB, TFF3, TFG, TFIP11, TFIP11-DT, TFPI, TFPI2, TFPT, TFR2, TFRC, TGDS, TGFA, TGFB1I1, TGFB2, TGFB3, TGFBR1, TGFBR2, TGFBR3, TGFBR3L, TGFBRAP1, TGIF1,
TGIF2, TGIF2-RAB5IF, TGM2, TGOLN2, TGS1, THAP1, THAP10, THAP11, THAP12, THAP3, THAP4, THAP5, THAP6, THAP7, THAP7-AS1, THAP9, THAP9-AS1, THBS1, THBS3, THBS3-AS1, THEM4, THEM6, THNSL1, THNSL2, THOC1,
THOC2, THOC3, THOC6, THOC7, THOP1, THRAP3, THRB, THSD1, THSD4, THSD7A, THTPA, THUMPD1, THUMPD2, THUMPD3, THUMPD3-AS1, THYN1, TIA1, TIAL1, TIAM1, TIAM1-AS1, TIAM2, TICAM1, TICAM2, TICRR, TIFA,
TIGAR, TIGD1, TIGD2, TIGD3, TIGD5, TIGD6, TIGD7, TIGIT, TIMCC, TIMM10B, TIMM13, TIMM21, TIMM22, TIMM23, TIMM23B, TIMM29, TIMM44, TIMM50, TIMM8B, TIMM9, TIMP2, TIMP3, TINF2, TIPARP, TIPE1,
TIPE3, TIPIN, TIRAP, TJAP1, TJP1, TJP2, TJP3, TK1, TK2, TKFC, TKT, TLCD1, TLCD3A, TLCD3B, TLCD4, TLCD4-RWDD3, TLE1, TLE1-DT, TLE2, TLE3, TLE4, TLE6, TLK1, TLK2, TLL1,
TLL2, TLN1, TLNRD1, TLR3, TLR5, TLX3, TM2D1, TM2D2, TM2D3, TM4SF19-AS1, TM6SF1, TM7SF2, TM7SF3, TM9SF1, TM9SF2, TM9SF3, TM9SF4, TMA16, TMA7, TMBIM1, TMBIM4, TMBIM6, TMC5, TMC6, TMC7,
TMCC1, TMCC1-DT, TMCC2, TMCC3, TMCO1, TMCO2, TMCO4, TMCO6, TMED1, TMED10, TMED2, TMED3, TMED4, TMED5, TMED6, TMED7, TMED7-TICAM2, TMED8, TMED9, TMEFF1, TMEFF2, TMEM101, TMEM106B, TMEM106C, TMEM107,
TMEM108, TMEM109-DT, TMEM11, TMEM11-DT, TMEM115, TMEM116, TMEM117, TMEM120A, TMEM121, TMEM123, TMEM123-DT, TMEM126A, TMEM127, TMEM128, TMEM129, TMEM131, TMEM131L, TMEM132A, TMEM132B, TMEM132E-DT, TMEM134, TMEM135, TMEM138, TMEM140, TMEM141,
TMEM143, TMEM144, TMEM145, TMEM147, TMEM147-AS1, TMEM14A, TMEM14B, TMEM14B-DT, TMEM14C, TMEM150A, TMEM154, TMEM160, TMEM161A, TMEM161B, TMEM161B-DT, TMEM163, TMEM164, TMEM165, TMEM167A, TMEM167B, TMEM168, TMEM169, TMEM17, TMEM170A, TMEM170B,
TMEM175, TMEM177, TMEM178A, TMEM178B, TMEM179, TMEM179B, TMEM18, TMEM18-DT, TMEM181, TMEM182, TMEM183A, TMEM184A, TMEM184B, TMEM184C, TMEM185A, TMEM185B, TMEM187, TMEM191A, TMEM191B, TMEM191C, TMEM192, TMEM198, TMEM198B, TMEM200B, TMEM200C,
TMEM201, TMEM203, TMEM204, TMEM205, TMEM209, TMEM214, TMEM217, TMEM218, TMEM219, TMEM220, TMEM220-AS1, TMEM221, TMEM222, TMEM223, TMEM229A, TMEM229B, TMEM230, TMEM231, TMEM232, TMEM237, TMEM242, TMEM243, TMEM245, TMEM248, TMEM250,
TMEM253, TMEM254, TMEM255A, TMEM256, TMEM258, TMEM259, TMEM260, TMEM263, TMEM263-DT, TMEM266, TMEM267, TMEM268, TMEM30A-DT, TMEM33, TMEM35B, TMEM37, TMEM38A, TMEM38B, TMEM39A, TMEM39B, TMEM41A, TMEM41B, TMEM42, TMEM43, TMEM44,
TMEM45A, TMEM45B, TMEM47, TMEM50A, TMEM50B, TMEM51, TMEM51-AS1, TMEM54, TMEM59, TMEM59L, TMEM60, TMEM62, TMEM63A, TMEM63B, TMEM63C, TMEM64, TMEM65, TMEM68, TMEM69, TMEM70, TMEM74, TMEM79, TMEM80, TMEM82, TMEM86A,
TMEM87B, TMEM9, TMEM91, TMEM97, TMEM98, TMEM9B, TMF1, TMOD1, TMOD3, TMPO, TMPPE, TMPRSS3, TMSB10, TMSB15B, TMSB4X, TMT1A, TMTC1, TMTC2, TMTC4, TMUB1, TMX3, TNC, TNFAIP1, TNFAIP2, TNFAIP3,
TNFAIP8, TNFRSF10B, TNFRSF10B-AS1, TNFRSF10C, TNFRSF10D, TNFRSF11B, TNFRSF12A, TNFRSF19, TNFRSF21, TNFSF10, TNFSF12, TNFSF12-TNFSF13, TNFSF4, TNFSF9, TNIK, TNIP1, TNIP2, TNK2, TNKS2, TNKS2-DT, TNPO1, TNPO2, TNPO3, TNRC18, TNRC6A,
TNRC6B, TNRC6C, TNRC6C-AS1, TNS1, TNS2, TNS2-AS1, TNS3, TOB1, TOB1-AS1, TOB2, TOE1, TOGARAM2, TOLLIP, TOLLIP-DT, TOM1L1, TOM1L2, TOMM20, TOMM22, TOMM34, TOMM40, TOMM5, TOMM6, TOMM70, TONSL, TOP1,
TOP1MT, TOP2B, TOP3A, TOP3B, TOP6BL, TOPBP1, TOPORS, TOR1A, TOR1AIP1, TOR1AIP2, TOR1B, TOR3A, TOR4A, TOX, TOX-DT, TOX2, TOX3, TP53, TP53BP1, TP53BP2, TP53I11, TP53I13, TP53I3, TP53INP1, TP53TG1,
TP53TG5, TP73, TPBG, TPBGL, TPCN2, TPD52, TPD52L1, TPD52L2, TPGS1, TPGS2, TPH2, TPI1, TPI1P2, TPK1, TPM1, TPM2, TPM3P9, TPM4, TPMT, TPP2, TPPP, TPR, TPRA1, TPRG1L, TPRKB,
TPRN, TPST1, TPT1, TPX2, TRA2B, TRABD, TRABD-AS1, TRABD2B, TRADD, TRAF1, TRAF2, TRAF3, TRAF3IP2-AS1, TRAF4, TRAF6, TRAF7, TRAIP, TRAK1, TRAK2, TRAM1, TRAM2, TRAM2-AS1, TRAP1, TRAPPC1, TRAPPC10,
TRAPPC11, TRAPPC12, TRAPPC13, TRAPPC14, TRAPPC2, TRAPPC2B, TRAPPC2L, TRAPPC3, TRAPPC4, TRAPPC6B, TRAPPC8, TRAPPC9, TRAV6, TRBV29OR9-2, TRCR1, TRDMT1, TRGV1, TRGV7, TRIAP1, TRIB1, TRIB2, TRIB3, TRIM11, TRIM13, TRIM14,
TRIM16, TRIM2, TRIM23, TRIM24, TRIM25, TRIM26, TRIM27, TRIM28, TRIM29, TRIM32, TRIM33, TRIM35, TRIM36, TRIM37, TRIM39, TRIM4, TRIM45, TRIM47, TRIM50, TRIM52, TRIM56, TRIM58, TRIM62, TRIM65, TRIM67,
TRIM69, TRIM7, TRIM8, TRIM9, TRIO, TRIOBP, TRIP11, TRIP12, TRIP13, TRIP4, TRIP6, TRIR, TRIT1, TRMO, TRMT1, TRMT10A, TRMT10B, TRMT10C, TRMT11, TRMT13, TRMT2A, TRMT5, TRMT61A, TRMT61B, TRMT9B,
TRMU, TRNAU1AP, TRNP1, TRNT1, TROAP, TRPA1, TRPC1, TRPC3, TRPC4, TRPC4AP, TRPC7, TRPM3, TRPM4, TRPM6, TRPM7, TRPV3, TRRAP, TRUB1, TRUB2, TSACC, TSC1, TSC2, TSC22D1, TSC22D1-AS1, TSC22D2,
TSC22D3, TSEN15, TSEN2, TSEN34, TSEN54, TSFM, TSG101, TSGA10, TSHR, TSHZ2, TSHZ3, TSKU, TSKU-AS1, TSLIG1, TSLIG2, TSLIG3B, TSLIG3C, TSN, TSNARE1, TSNAX, TSNAX-DISC1, TSNAX-DT, TSNAXIP1, TSPAN1, TSPAN10,
TSPAN12, TSPAN14, TSPAN15, TSPAN19, TSPAN3, TSPAN31, TSPAN33, TSPAN4, TSPAN5, TSPAN7, TSPAN9, TSPY26P, TSPYL2, TSR1, TSR2, TSR3, TSSC4, TSSK3, TSSK6, TST, TSTD2, TSTD3, TTBK1, TTBK2, TTC12,
TTC12-DT, TTC13, TTC14, TTC14-DT, TTC17, TTC19, TTC21A, TTC21B, TTC23L-AS1, TTC27, TTC28, TTC28-AS1, TTC3, TTC31, TTC32, TTC33, TTC38, TTC39A, TTC39C, TTC39C-AS1, TTC4, TTC41P, TTC6, TTC7A, TTC8,
TTC9, TTC9-DT, TTC9B, TTC9C, TTF2, TTI1, TTI2, TTK, TTL, TTLL1, TTLL11, TTLL12, TTLL13, TTLL4, TTLL5, TTLL6, TTLL7, TTLL9, TTPA, TTPAL, TTR, TTYH2, TTYH3, TUB, TUBA1B,
TUBA3FP, TUBA8, TUBB, TUBB2A, TUBB2B, TUBB3, TUBB4A, TUBB4B, TUBB6, TUBD1, TUBE1, TUBG1, TUBG2, TUBGCP2, TUBGCP3, TUBGCP5, TUBGCP6, TUFM, TUFT1, TULP3, TULP4, TUNAR, TUSC1, TUSC3, TUT1,
TUT4, TUT7, TVP23C, TVP23C-CDRT4, TWF2, TWF2-DT, TWIST1, TWSG1, TWSG1-DT, TXLNA, TXLNB, TXN, TXN2, TXNDC11, TXNDC12, TXNDC15, TXNDC16, TXNDC17, TXNDC5, TXNDC9, TXNIP, TXNL1, TXNL4A, TXNL4B, TXNRD1,
TXNRD2, TXNRD3, TYK2, TYMS, TYSND1, TYW1, TYW5, TZMP1, U2AF1L4, U2AF2, U2SURP, U47924.2, U8, U91324.1, UACA, UAP1, UAP1L1, UBA1, UBA2, UBA3, UBA5, UBA52, UBA6, UBA6-DT, UBAC1,
UBAC2, UBAC2-AS1, UBALD1, UBALD2, UBAP2L, UBASH3B, UBB, UBC, UBE2A, UBE2B, UBE2D1, UBE2D2, UBE2D3, UBE2D4, UBE2E1, UBE2E2, UBE2E2-DT, UBE2E3, UBE2F, UBE2F-SCLY, UBE2G1, UBE2G2, UBE2H, UBE2I, UBE2J2,
UBE2K, UBE2L3, UBE2L5, UBE2L6, UBE2N, UBE2Q1, UBE2Q2, UBE2Q2P1, UBE2Q2P12, UBE2Q2P13, UBE2Q2P6, UBE2R2, UBE2S, UBE2T, UBE2V1, UBE2V1P4, UBE2V1P7, UBE2V2, UBE2W, UBE2Z, UBE3A, UBE3C, UBE3D, UBE4A, UBE4B,
UBIAD1, UBL3, UBL4A, UBL5, UBL7, UBL7-DT, UBN1, UBN2, UBOX5, UBOX5-AS1, UBP1, UBQLN1, UBQLN1-AS1, UBQLN2, UBQLN4, UBR1, UBR4, UBR5, UBTD1, UBTD2, UBTF, UBXN1, UBXN2A, UBXN2B, UBXN4,
UBXN7, UCHL1-DT, UCHL3, UCHL5, UCK1, UCKL1, UCP2, UEVLD, UFD1-AS1, UFL1, UFM1, UFSP2, UGCG, UGDH, UGDH-AS1, UGGT1, UGGT2, UGP2, UGT2A3, UGT2B11-AS1, UGT2B4, UGT3A2, UGT8, UHMK1, UHRF1,
UHRF2, UIMC1, ULBP1, ULBP2, ULBP3, ULK1, ULK3, ULK4, UMPS, UNC119, UNC119B, UNC13A, UNC13B, UNC45A, UNC50, UNC5A, UNC5B, UNC5C, UNC79, UNC80, UNC93A, UNC93B1, UNG, UNK, UNKL,
UPF1, UPF3A, UPP1, UPP2, UQCC1, UQCC2, UQCC3, UQCC4, UQCC5, UQCC6, UQCR10, UQCR11, UQCRC1, UQCRC2, UQCRFS1-DT, UQCRH, URB1, URB2, URGCP, URGCP-MRPS24, URI1, URM1, UROD, UROS, USB1,
USE1, USF1, USF2, USH1G, USHBP1, USP1, USP10, USP11, USP12, USP13, USP14, USP15, USP18, USP19, USP2-AS1, USP20, USP22, USP24, USP27X, USP27X-DT, USP28, USP3, USP3-AS1, USP30, USP31,
USP32, USP33, USP34, USP34-DT, USP35, USP36, USP37, USP38, USP38-DT, USP39, USP4, USP40, USP42, USP43, USP44, USP45, USP46, USP46-DT, USP47, USP48, USP49, USP5, USP53, USP54, USP6NL,
USP6NL-AS1, USP7, USP7-AS1, USP8, USP9X, USPL1, UST, UTP11, UTP14A, UTP15, UTP20, UTP23, UTP25, UTP3, UTP4, UTP6, UTRN, UTS2B, UVRAG, UVSSA, UXS1, UXT, UXT-AS1, VAMP1, VAMP3,
VAMP4, VAMP7, VANGL1, VANGL2, VAPA, VAPB, VARS1, VARS2, VASH2, VASN, VASP, VAT1, VAV2, VAV3, VAX2, VBP1, VCF1, VCF2, VCL, VCP, VCPKMT, VDAC1, VDAC2, VDAC3, VDR,
VEGFA, VEGFB, VEPH1, VESTAR, VEZT, VGF, VGLL2, VGLL3, VGLL4, VHL, VIL1, VIM, VIP, VIPR2, VIRMA, VIRMA-DT, VKORC1, VKORC1L1, VLDLR, VLDLR-AS1, VMA12, VMA21, VMA22, VMAC, VMP1,
VNN3P, VOPP1, VPS11, VPS13A, VPS13B, VPS13B-DT, VPS13C, VPS16, VPS25, VPS26A, VPS26B, VPS26BP1, VPS26C, VPS28, VPS29, VPS33A, VPS33B-DT, VPS35, VPS35L, VPS36, VPS37A, VPS37C, VPS37D, VPS45, VPS4A,
VPS4B, VPS51, VPS52, VPS53, VPS54, VPS72, VPS8, VPS9D1, VRK1, VRK2, VRK3, VRTN, VSIG10, VSIG10L, VSIR, VSNL1, VSTM2A, VSTM2B, VSTM2B-DT, VSTM2L, VSTM4, VTA1, VTI1B, VTN, VTRNA1-1,
VTRNA1-2, VTRNA1-3, VWA1, VWA2, VWA3B, VWA5B2, VWA7, VWA8, VWA8-AS1, VWC2L, VWDE, WAC, WAPL, WAPL-DT, WARS1, WARS2, WARS2-AS1, WAS, WASF1, WASF3, WASHC2A, WASHC2C, WASHC2FP, WASHC4, WASHC5,
WASL, WASL-DT, WBP1, WBP2, WBP4, WDCP, WDFY1, WDFY2, WDFY3, WDFY3-AS2, WDHD1, WDPCP, WDR1, WDR11, WDR11-DT, WDR12, WDR13, WDR17, WDR18, WDR20, WDR24, WDR25, WDR26, WDR27, WDR31,
WDR33, WDR35, WDR35-DT, WDR36, WDR37, WDR38, WDR4, WDR41, WDR43, WDR45, WDR45B, WDR47, WDR48, WDR5, WDR53, WDR54, WDR55, WDR59, WDR6, WDR62, WDR70, WDR73, WDR74, WDR77, WDR81,
WDR82, WDR83, WDR86, WDR86-AS1, WDR87, WDR89, WDR90, WDR91, WDR93, WDSUB1, WDTC1, WEE1, WEE2-AS1, WFDC3, WFIKKN1, WHR1, WHRN, WHSC1L2P, WIF1, WIPF2, WIPI1, WIPI2, WIZ, WNK2, WNK3,
WNT10A, WNT10B, WNT11, WNT2, WNT2B, WNT3A, WNT5A, WNT5A-AS1, WNT5B, WNT7A, WNT7B, WNT9A, WRAP53, WRAP73, WRN, WRNIP1, WSB1, WSB2, WSCD1, WSCD2, WT1, WT1-AS, WTAP, WTIP, WWC1,
WWC2, WWC2-AS2, WWOX, WWP1, WWP2, WWTR1, WWTR1-AS1, XAB2, XBP1, XIST, XK, XKR4, XKR4-AS1, XKR5, XKR6, XKR9, XNDC1N, XPA, XPC, XPNPEP1, XPNPEP3, XPO1, XPO4, XPO5, XPO6,
XPO7, XPOT, XPOTP1, XRCC1, XRCC2, XRCC3, XRCC4, XRCC5, XRCC6, XRN1, XRN2, XRRA1, XTBD1, XXYLT1, XYLB, XYLT2, YAE1, YAE1-DT, YAF2, YAP1, YAP1-DT, YARS1, YBEY, YBX1, YBX1P7,
YBX3, YDJC, YEATS2, YEATS4, YES1, YIF1A, YIF1B, YIPF1, YIPF2, YIPF3, YIPF5, YIPF6, YIPF7, YJU2B, YKT6, YLPM1, YME1L1, YOD1, YPEL1, YPEL2, YPEL3, YPEL3-DT, YPEL5, YRDC, YTHDC1,
YTHDC2, YTHDF1, YTHDF2, YTHDF3, YWHAB, YWHAE, YWHAG, YWHAH, YWHAQ, YWHAZ, YY1, YY1AP1, Y_RNA, Z82244.2, Z93241.1, Z93930.2, Z93930.3, Z94721.1, Z95114.4, Z99572.1, ZAR1L, ZBBX, ZBED11, ZBED3, ZBED3-AS1,
ZBED4, ZBED5, ZBED5-AS1, ZBED6, ZBED8, ZBED8L, ZBTB1, ZBTB10, ZBTB12, ZBTB14, ZBTB16, ZBTB17, ZBTB18, ZBTB20, ZBTB21, ZBTB24, ZBTB25, ZBTB26, ZBTB34, ZBTB35, ZBTB37, ZBTB38, ZBTB4, ZBTB40, ZBTB41,
ZBTB42, ZBTB43, ZBTB44, ZBTB44-DT, ZBTB45, ZBTB7A, ZBTB7B, ZBTB8A, ZBTB8B, ZBTB9, ZC2HC1A, ZC2HC1C, ZC3H10, ZC3H11A, ZC3H12A, ZC3H12C, ZC3H13, ZC3H14, ZC3H15, ZC3H18, ZC3H3, ZC3H4, ZC3H6, ZC3H7A, ZC3H7B,
ZC3HAV1, ZC3HC1, ZC4H2, ZCCHC14, ZCCHC18, ZCCHC2, ZCCHC24, ZCCHC4, ZCCHC7, ZCCHC8, ZCCHC9, ZCRB1, ZCWPW1, ZCWPW2, ZDBF2, ZDHHC1, ZDHHC12, ZDHHC13, ZDHHC14, ZDHHC16, ZDHHC17, ZDHHC18, ZDHHC2, ZDHHC21, ZDHHC23,
ZDHHC24, ZDHHC3, ZDHHC4, ZDHHC5, ZDHHC7, ZDHHC8, ZDHHC8BP, ZDHHC9, ZEB1, ZEB1-AS1, ZEB2, ZEB2-AS1, ZER1, ZFAND1, ZFAND2A, ZFAND2A-DT, ZFAND2B, ZFAND3, ZFAND3-DT, ZFAND4, ZFAND5, ZFAND6, ZFAS1, ZFAT, ZFHX2,
ZFHX3, ZFHX4, ZFP1, ZFP14, ZFP2, ZFP28, ZFP28-DT, ZFP30, ZFP36, ZFP36L1, ZFP62, ZFP64, ZFP69, ZFP69B, ZFP82, ZFP90, ZFP91, ZFPL1, ZFPM1, ZFPM2, ZFR, ZFTA, ZFTRAF1, ZFX, ZFX-AS1,
ZFYVE1, ZFYVE19, ZFYVE21, ZFYVE27, ZFYVE28, ZFYVE9, ZGPAT, ZGRF1, ZHX1, ZHX1-C8orf76, ZHX2, ZHX3, ZIC2, ZIC3, ZIC5, ZKSCAN1, ZKSCAN2, ZKSCAN2-DT, ZKSCAN5, ZKSCAN8, ZMAT1, ZMAT2, ZMAT3, ZMAT5, ZMIZ1,
ZMIZ1-AS1, ZMPSTE24, ZMYM2, ZMYM3, ZMYM4, ZMYM5, ZMYM6, ZMYND11, ZMYND12, ZMYND15, ZMYND19, ZMYND8, ZNF10, ZNF106, ZNF112, ZNF114, ZNF12, ZNF133, ZNF138, ZNF140, ZNF143, ZNF143-AS1, ZNF146, ZNF148, ZNF155,
ZNF16, ZNF165, ZNF169, ZNF174, ZNF175, ZNF18, ZNF180, ZNF181, ZNF182, ZNF184, ZNF185, ZNF189, ZNF19, ZNF195, ZNF200, ZNF202, ZNF205, ZNF213-AS1, ZNF214, ZNF215, ZNF217, ZNF219, ZNF22-AS1, ZNF223, ZNF224,
ZNF225, ZNF225-AS1, ZNF226, ZNF227, ZNF229, ZNF23, ZNF232, ZNF232-AS1, ZNF233, ZNF234, ZNF235, ZNF236, ZNF236-DT, ZNF239, ZNF24, ZNF248, ZNF25, ZNF25-DT, ZNF250, ZNF251, ZNF252P, ZNF252P-AS1, ZNF256, ZNF26, ZNF260,
ZNF263, ZNF264, ZNF266, ZNF267, ZNF271P, ZNF274, ZNF276, ZNF277, ZNF28, ZNF280A, ZNF280B, ZNF280C, ZNF280D, ZNF282, ZNF283, ZNF284, ZNF286A, ZNF286B, ZNF292, ZNF295-AS1, ZNF296, ZNF3, ZNF30, ZNF300, ZNF302,
ZNF316, ZNF318, ZNF319, ZNF32, ZNF321P, ZNF324, ZNF324B, ZNF326, ZNF329, ZNF331, ZNF335, ZNF337, ZNF337-AS1, ZNF33A, ZNF33B, ZNF34, ZNF341-AS1, ZNF343, ZNF345, ZNF346, ZNF350, ZNF354A, ZNF354B, ZNF354C, ZNF358,
ZNF365, ZNF367, ZNF37A, ZNF37BP, ZNF382, ZNF383, ZNF384, ZNF385B, ZNF391, ZNF395, ZNF396, ZNF397, ZNF398, ZNF407, ZNF407-AS1, ZNF408, ZNF41, ZNF410, ZNF414, ZNF416, ZNF417, ZNF419, ZNF420, ZNF425, ZNF428,
ZNF43, ZNF431, ZNF432, ZNF436, ZNF436-AS1, ZNF438, ZNF440, ZNF442, ZNF443, ZNF444, ZNF445, ZNF446, ZNF45, ZNF451, ZNF460, ZNF461, ZNF462, ZNF467, ZNF468, ZNF470, ZNF470-DT, ZNF471, ZNF473, ZNF48, ZNF480,
ZNF483, ZNF484, ZNF485, ZNF487, ZNF488, ZNF490, ZNF491, ZNF493, ZNF496, ZNF497, ZNF500, ZNF501, ZNF502, ZNF503, ZNF503-AS1, ZNF503-AS2, ZNF511, ZNF511-PRAP1, ZNF512, ZNF512B, ZNF513, ZNF514, ZNF516, ZNF516-AS1, ZNF516-DT,
ZNF517, ZNF518A, ZNF519, ZNF521, ZNF524, ZNF525, ZNF526, ZNF527, ZNF528, ZNF528-AS1, ZNF529, ZNF529-AS1, ZNF530, ZNF536, ZNF540, ZNF542P, ZNF543, ZNF544, ZNF546, ZNF547, ZNF548, ZNF549, ZNF554, ZNF555, ZNF558,
ZNF559, ZNF559-ZNF177, ZNF561, ZNF561-AS1, ZNF564, ZNF565, ZNF566, ZNF567, ZNF568, ZNF569, ZNF56P, ZNF57, ZNF570, ZNF571, ZNF573, ZNF574, ZNF575, ZNF580, ZNF581, ZNF582, ZNF582-DT, ZNF583, ZNF584, ZNF585B, ZNF587,
ZNF587B, ZNF589, ZNF592, ZNF593, ZNF594, ZNF594-DT, ZNF598, ZNF605, ZNF607, ZNF608, ZNF609, ZNF611, ZNF614, ZNF615, ZNF619, ZNF621, ZNF623, ZNF627, ZNF628, ZNF638, ZNF639, ZNF641, ZNF644, ZNF646, ZNF652,
ZNF652-AS1, ZNF653, ZNF654, ZNF655, ZNF658, ZNF664, ZNF667, ZNF667-AS1, ZNF668, ZNF669, ZNF670, ZNF670-ZNF695, ZNF672, ZNF674, ZNF674-AS1, ZNF675, ZNF677, ZNF680, ZNF682, ZNF687, ZNF688, ZNF689, ZNF691, ZNF691-DT, ZNF692,
ZNF692-DT, ZNF696, ZNF697, ZNF699, ZNF7, ZNF70, ZNF703, ZNF704, ZNF706, ZNF708, ZNF709, ZNF71, ZNF710, ZNF711, ZNF713, ZNF718, ZNF721, ZNF736, ZNF737, ZNF74, ZNF740, ZNF746, ZNF747, ZNF747-DT, ZNF76,
ZNF761, ZNF764, ZNF766, ZNF767P, ZNF768, ZNF77, ZNF770, ZNF771, ZNF773, ZNF774, ZNF775, ZNF777, ZNF778, ZNF778-DT, ZNF780A, ZNF780B, ZNF781, ZNF782, ZNF783, ZNF786, ZNF787, ZNF789, ZNF79, ZNF790, ZNF791,
ZNF792, ZNF799, ZNF8, ZNF8-ERVK3-1, ZNF800, ZNF805, ZNF81, ZNF813, ZNF816, ZNF816-ZNF321P, ZNF821, ZNF827, ZNF829, ZNF83, ZNF833P, ZNF837, ZNF84, ZNF84-DT, ZNF843, ZNF845, ZNF850-DT, ZNF852, ZNF853, ZNF860, ZNF865,
ZNF875, ZNF879, ZNF891, ZNF892, ZNF91, ZNF92, ZNFX1, ZNG1B, ZNG1E, ZNHIT3, ZNHIT6, ZNRD2, ZNRF1, ZNRF2, ZNRF3, ZP3, ZPR1, ZRSR2, ZSCAN12, ZSCAN16, ZSCAN16-AS1, ZSCAN18, ZSCAN2, ZSCAN21, ZSCAN22,
ZSCAN25, ZSCAN30, ZSCAN31, ZSCAN32, ZSCAN5A, ZSCAN9, ZSWIM1, ZSWIM4, ZSWIM5, ZSWIM6, ZSWIM7, ZSWIM8, ZSWIM9, ZWILCH, ZWINT, ZXDC, ZYG11B, ZYX, ZZEF1, ZZZ3
